# formation of cytoplasmic translation initiation complex

Organism: Homo sapiens
Source: miEAA, miRPathDB GO Biological process mature

microRNAs (2):
hsa-miR-16-5p, hsa-miR-155-5p
